Organism: Homo sapiens
Source: Rat Genome Database disease ontology annotations
Further genes annotated only to more specific terms: 438
Evidence codes: EXP inferred from experiment; IAGP association of genotype and phenotype; IDA direct assay; IEP expression pattern; IMP mutant phenotype; ISO sequence orthology

Genes annotated directly (161):
- IL3: EXP from CTD PMID:12090760
- GSR: EXP from CTD PMID:5984971; IAGP from ClinVar PMID:17185460
- TNF: EXP from CTD PMID:16566752; IEP PMID:14613268; IEP PMID:2324681
- TTR (transthyretin): IAGP from ClinVar PMID:10211412
- AGT (angiotensinogen): EXP from CTD PMID:3524928
- DKC1: IAGP from ClinVar; ISO PMID:12522253
- KRAS: EXP from CTD PMID:27725143
- LRP2: IAGP from ClinVar PMID:24406863
- CLEC11A: EXP from CTD PMID:19884328
- IL2: EXP from CTD PMID:7678812
- TSC2 (TSC complex subunit 2): IAGP from ClinVar PMID:25741868
- LRBA: IAGP from ClinVar PMID:25741868
- APOA4: ISO PMID:22146476
- DOCK8: IAGP from ClinVar PMID:25741868
- PIAS3: IAGP from ClinVar PMID:25741868
- SLC37A4: IAGP from ClinVar PMID:25741868
- IKBKB: IAGP from ClinVar PMID:25741868
- PTPN11: IAGP from ClinVar PMID:25741868
- MMADHC: IAGP from ClinVar PMID:25741868
- NRAS: IAGP from ClinVar PMID:32581362
- DMD (dystrophin): IAGP from ClinVar PMID:28492532
- CSF3 (colony stimulating factor 3): EXP from CTD PMID:12085204
- ANK1: IAGP from ClinVar PMID:25741868 | severity, IAGP PMID:11372755
- JAK2: ISO PMID:9590174
- ANKRD11: IAGP from ClinVar PMID:25741868
- POLE: IAGP from ClinVar PMID:26467025
- ATP7A: EXP from CTD PMID:23776592
- ALAD: ISO PMID:21854703
- TCIRG1: IAGP from ClinVar PMID:10888887
- ABCD4: IAGP from ClinVar PMID:25741868
- SPTB: IAGP from ClinVar PMID:25741868
- LOC106099062: IAGP from ClinVar PMID:11425418
- SMPD1: IAGP from ClinVar PMID:12369017; IAGP from ClinVar PMID:15221801; IAGP from ClinVar PMID:19405096
- GATA2: ISO PMID:22996665
- SPOP: IAGP from ClinVar PMID:25741868
- LDLR: IAGP from ClinVar PMID:10668928
- MTHFR: EXP from CTD PMID:19391036 | susceptibility, IAGP PMID:25007187
- G6PC1: IAGP from ClinVar PMID:11596659
- PON1: severity, IEP PMID:18423402 | treatment, IDA PMID:17324148
- HMGCL: IAGP from ClinVar PMID:12746442
- KLHL40: IAGP from ClinVar PMID:23746549
- MYD88: ameliorates, ISO PMID:17615359
- NIPBL: IAGP from ClinVar PMID:25125236
- SOD2: EXP from CTD PMID:20800516; ISO PMID:8790408
- COQ2: IAGP from ClinVar PMID:25741868
- APC: ISO PMID:17360473
- SNW1: IAGP from ClinVar PMID:25741868
- SLC11A2: IAGP PMID:17510944
- POLG: IAGP from ClinVar PMID:12210792; IAGP from ClinVar PMID:15477547
- BMP6: ISO PMID:21859731
- TGFB1: IAGP from ClinVar PMID:10973241
- POGZ: IAGP from ClinVar PMID:25741868
- MID1: IAGP from ClinVar PMID:25741868
- SLC12A2: IAGP from ClinVar PMID:25741868
- IKBKG: IAGP from ClinVar PMID:25741868
- ACE: IAGP PMID:18156303; IMP PMID:23141116
- NOTCH2: IAGP from ClinVar PMID:25741868
- SLC17A5: IAGP from ClinVar PMID:24767253
- ATG5 (autophagy related 5): EXP from CTD PMID:26568842
- NF1: IAGP from ClinVar PMID:11292340
- WDR19: IAGP from ClinVar PMID:23683095
- SLC46A1: EXP from CTD PMID:21346251
- TYMS: EXP from CTD PMID:19648163
- HK1: IAGP PMID:19651813; IAGP from ClinVar PMID:25741868
- ZCCHC8: IAGP from ClinVar PMID:25741868
- REN: EXP from CTD PMID:3524928
- GPI: IAGP from ClinVar PMID:25741868
- NOD2: IAGP from ClinVar PMID:11385576; IAGP from ClinVar PMID:25741868
- BLTP1: IAGP from ClinVar PMID:25741868
- IREB2: ISO PMID:27602087 | treatment, ISO PMID:26584806
- CDK6: EXP from CTD PMID:28255017
- SHOX (SHOX homeobox): IAGP from ClinVar PMID:21681106
- RPS26: IAGP from ClinVar PMID:32581362
- NUP98: EXP from CTD PMID:27725143
- SLC40A1: EXP from CTD PMID:16434484
- GNPTAB: IAGP from ClinVar PMID:25741868
- SPTA1: IAGP from ClinVar PMID:25741868
- TNFRSF13B: IAGP from ClinVar PMID:16007086
- FOS: IAGP from ClinVar PMID:25741868
- ALAS2 (5'-aminolevulinate synthase 2): IAGP from ClinVar; ISO PMID:21296123
- SMARCAL1: IAGP from ClinVar PMID:25741868
- ATG7: EXP from CTD PMID:26568842
- UMOD: IAGP from ClinVar; IAGP from ClinVar PMID:25741868
- HOXD13: EXP from CTD PMID:27725143
- ITGA3: IAGP from ClinVar PMID:25741868
- PARP1: EXP from CTD PMID:20561897
- TNFRSF10A: EXP from CTD PMID:19652058
- GDF15: treatment, IEP PMID:25052873
- NHEJ1: IAGP from ClinVar PMID:25741868
- CFHR5 (complement factor H related 5): IAGP from ClinVar PMID:25741868
- PKLR: IAGP from ClinVar PMID:11960989
- DNASE1L3: IAGP from ClinVar PMID:25741868
- COL7A1: IAGP from ClinVar PMID:16971478
- GSTT1 (glutathione S-transferase theta 1): IEP PMID:19096080
- YARS1: IAGP from ClinVar PMID:25741868; IAGP from ClinVar PMID:27633801
- PKD1: IAGP from ClinVar PMID:17582161
- HBB: IAGP from ClinVar; IAGP from ClinVar PMID:11425418; IAGP from ClinVar PMID:11830454; 3 more
- GALT: IAGP from ClinVar PMID:10070616
- IFNA2: EXP from CTD PMID:11981781
- G6PD: IAGP PMID:24934404; IAGP PMID:25940869 | treatment, IDA PMID:25261071
- TNFRSF1A: IEP PMID:14613268
- LOC107133510: IAGP from ClinVar PMID:11425418
- EPHX1: treatment, IAGP PMID:24533712
- ERCC4: IAGP from ClinVar PMID:20221251
- CDC42 (cell division cycle 42): IAGP from ClinVar PMID:25741868
- COL5A2: IAGP from ClinVar PMID:25741868
- NDUFAF5: IAGP from ClinVar PMID:25741868
- SLC25A37: EXP from CTD PMID:22253756
- HADHB: IAGP from ClinVar PMID:25741868
- ERCC1: treatment, IAGP PMID:25881102
- STAT3: IAGP from ClinVar PMID:24797340
- COL5A1: IAGP from ClinVar PMID:25741868
- NPC1: IAGP from ClinVar PMID:11754101
- EPO: EXP from CTD PMID:10506726; IEP PMID:15855576; IEP PMID:16681558
- ITPA (inosine triphosphatase): IAGP PMID:22571903 | treatment, IAGP PMID:26154744
- GH1: treatment, IDA PMID:11895216
- IL10: severity, IEP PMID:9635949
- UGP2: IAGP from ClinVar PMID:25741868
- AIRE: IAGP from ClinVar PMID:25741868
- PTH: EXP from CTD PMID:15354979
- WFS1: IAGP from ClinVar PMID:25741868
- FBN1: IAGP from ClinVar PMID:21594993
- GYS2: IAGP from ClinVar PMID:16199547
- CLTC: IAGP from ClinVar PMID:25741868
- CDK13: IAGP from ClinVar PMID:25741868
- IGF2: EXP from CTD PMID:12090760
- TBC1D24: IAGP from ClinVar PMID:24033266
- CCL2: treatment, ISO PMID:24963216
- FRA10AC1: IAGP from ClinVar PMID:25741868
- PMM2: IAGP from ClinVar PMID:10386614
- HP: EXP from CTD PMID:16637741
- GTPBP3: IAGP from ClinVar PMID:25741868
- SETD5: IAGP from ClinVar PMID:25741868
- VCAM1: IEP PMID:18974656
- PLA2G6: IAGP from ClinVar PMID:18799783; IAGP from ClinVar PMID:25741868
- TF: ISO PMID:23270806 | treatment, IDA PMID:23680589
- CA5A: IAGP from ClinVar PMID:25741868
- NSD2: IAGP from ClinVar PMID:23823660
- PIK3CA: IAGP from ClinVar; IAGP from ClinVar PMID:22209294
- FAS: IAGP from ClinVar PMID:25741868
- PUS7: IAGP from ClinVar PMID:25741868
- SBDS: IAGP from ClinVar PMID:12496757
- CSF2: EXP from CTD PMID:11732872
- IL6: ISO PMID:19265263; ISO PMID:24357729
- SLC4A1: IAGP from ClinVar PMID:25741868
- GPX1: IDA PMID:8939405 | treatment, ISO PMID:21422078
- ASPG: EXP from CTD PMID:2187653
- SLC5A6 (solute carrier family 5 member 6): IAGP from ClinVar PMID:25741868
- IL1B: IEP PMID:3264697
- PTCH1: IAGP from ClinVar PMID:16301862
- SHH: IAGP from ClinVar PMID:25741868
- GATA1: IAGP from ClinVar PMID:32581362
- NEUROG3: IAGP from ClinVar PMID:25741868
- RPL11: IAGP from ClinVar PMID:32581362
- COL11A1: IAGP from ClinVar PMID:25741868
- ACHE: EXP from CTD PMID:31170385
- PRL (prolactin): EXP from CTD PMID:10340396
- HAMP: EXP from CTD PMID:16434484; IEP PMID:22689680; ISO PMID:21411831; 1 more | treatment, IEP PMID:25052873; ISO PMID:21730356; ISO PMID:24895335
- THOC5: ISO PMID:20051105
- TPM1 (tropomyosin 1): IAGP from ClinVar PMID:24503780
- EPOR (erythropoietin receptor): ISO PMID:9808048 | susceptibility, IDA PMID:23080113

Genes annotated directly: IAGP from ClinVar (10):
AMN, ARID1B, CAMK2B, CLPB, GCH1, GDI1, INTS1, LAS1L, MAGEL2, PCNT

Disease: anemia
A hematopoietic system disease that is characterized by a decrease in the normal number of red blood cells.
Identifier: DOID:2355
Synonyms: anaemia; anemias
Parent terms: is a hematopoietic system disease
Child terms with annotated genes: autosomal dominant tubulointerstitial kidney disease 4 (1); congenital myelofibrosis with anemia, neutropenia, developmental delay, and ocular abnormalities (1); X-linked dyserythropoietic anemia (1); neonatal anemia (3); microcytic anemia (214); hypochromic anemia (48); pancytopenia (43); folic acid deficiency anemia (3); macrocytic anemia (28); normocytic anemia (418); pyridoxine deficiency anemia (1); Refractory Anemia (32); Drug-induced Anemia (4); Thrombocytopenia, Anemia, and Myelofibrosis (1); Atelis syndrome 1 (1); Malarial Anemia (3)
